Organism: Xenopus tropicalis
Source: Alliance of Genome Resources disease annotations
Evidence codes: IEA electronic annotation

Associated genes (7):
- dclk2 (doublecortin like kinase 2): implicated via orthology, IEA based on zyg-8 (Cel)
- dcx (doublecortin): implicated via orthology, IEA based on zyg-8 (Cel)
- dcdc2 (doublecortin domain containing 2): implicated via orthology, IEA based on DCDC2 (Hsa)
- dclk1 (doublecortin like kinase 1): implicated via orthology, IEA based on zyg-8 (Cel)
- foxp2 (forkhead box P2): implicated via orthology, IEA based on FOXP2 (Hsa)
- dnaaf4 (dynein axonemal assembly factor 4): implicated via orthology, IEA based on DNAAF4 (Hsa)
- drd4 (dopamine receptor D4): implicated via orthology, IEA based on DRD4 (Hsa)

Further genes annotated to more specific terms (2):
orai1, stim1

Disease: dyslexia
A reading disorder resulting from a developmental reading disability involving the inability to process graphic symbols resulting in impairment of reading ability.
Identifier: DOID:4428
Synonyms: Developmental Dyslexia; developmental dyslexias; developmental reading disabilities; Developmental Reading Disability; Developmental Reading Disorder; developmental reading disorders
Parent terms: is a reading disorder; is a language disorder
Child terms with annotated genes: Stormorken syndrome (2)
